Organism: Homo sapiens
Source: Enrichr library Rummagene kinases
Set type: gene sets mined from supplementary tables of open-access papers
Resource: https://rummagene.com/

Genes (44):
ABCB6, ACD, ARRDC1, CCHCR1, COG4, CXXC1, DHX38, DLG5, DPH2, EDC4, ELMOD3, ERCC3, EVPL, FCGRT, FOS, GGA3, HARS2, INPPL1, LLGL1, MAP7D1, MMS19, MTFR1L, MTG1, NASP, NEK9,
NUP62, P4HTM, PARP3, PGAP3, PIAS3, PIEZO1, PPP1R16A, PTPRM, RASSF4, RIPK3, RNF213, SEMA3B, SLC27A1, SLC8B1, SRA1, SUN1, TMEM63A, TONSL, WDR11

Gene set: PMC7733475-41525 2020 159 MOESM3 ESM.xlsx-top NMF Whippet IR-Unnamed 1 INSR
Study: PMC7733475
